# P02787 Vitamin B6 metabolism

Organism: Mus musculus
Source: miEAA, miRWalk Pathways mature

microRNAs (1):
- mmu-miR-34b-5p
